CP 339818
Homo sapiens, DSigDB

Evidence: ChEMBL activity

Targets (4):
- CYP2D6 (cytochrome P450 family 2 subfamily D member 6 (gene/pseudogene)): AC50 10000.0 nM; Potency 10000.0 nM
- CYP2C9 (cytochrome P450 family 2 subfamily C member 9): Potency 316.2 nM; AC50 316.23 nM
- TSHR (thyroid stimulating hormone receptor): Potency 15848.9 nM
- CYP2C19 (cytochrome P450 family 2 subfamily C member 19): AC50 251.19 nM; Potency 251.2 nM
